Organism: Homo sapiens
Source: Enrichr library Rare Diseases GeneRIF Gene Lists
Set type: genes associated with a disease
Resource: https://www.ncbi.nlm.nih.gov/gene/about-generif

Genes (28):
ABCC9, ADRA2C, ADRB1, ANK2, CACNA1C, CALM1, CALM2, CALM3, CERKL, CYP2B6, CYP2D6, CYP3A4, KCNE1, KCNE2, KCNE5, KCNH2, KCNJ12, KCNJ2, KCNQ1, KCNQ1OT1, NOS1, NOS1AP, RYR2, S1PR1, SCN1B,
SCN5A, SLCO3A1, SNTA1

Gene set: Long QT syndrome 11
